Set: MP_HEART_LEFT_VENTRICLE_HYPERTROPHY
Species: Mus musculus
Database: MSigDB 2026.2.Mm, Mammalian Phenotype Ontology
Description: enlargement of heart left ventricular wall and septum from the increase in size of its cells
Exact source: MP:0002625

Members (64):
Atp2a2, Terc, Ryr2, Dnah11, Klf15, Ier3, Lama4, Tnnc1, Dsc2, Lox, Hey2, Lepr, Nos1, Vav2, Myh6, Egfr, Robo1, Abca1, Gaa, Hdac9, Ecsit, Ckmt2, Hmga1, Cav1, Pfkm,
Ttn, Hras, Ap2b1, Arb2a, Gla, Rreb1, Adamts6, Cav3, Lamp2, Chga, Foxj1, Itgb3, Platr4, Mb, Slc8a1, Synm, Mybpc3, Irx4, Plat, Ndst1, Pkd1, Casq2, Ptpn11, Trappc10, Lrp2,
Sos1, Ctsl, Vav3, Lep, Mus81, Mylk3, Ins2, Zfp418, Dnah5, Nos3, Mapk7, Nppa, Trim63, Tal1
